Organism: Dictyostelium discoideum
Source: Gene Ontology annotations
Aspect: molecular function
Evidence codes: IBA biological aspect of ancestor; IEA electronic annotation; ISS sequence or structural similarity

Genes annotated directly (3):
- DDB_G0278435 (AAA ATPase domain-containing protein): enables, IEA; ISS; IBA
- pex1 (peroxin 1): enables, IEA; ISS; IBA
- pex6 (AAA ATPase domain-containing protein): enables, IEA; ISS; IBA

Genes annotated directly: enables, IBA (17):
- DDB_G0267638 (CHR group protein)
- kif9 (kinesin family member 9)
- kif2 (kinesin family member 2)
- DDB_G0284171 (CHR group protein)
- DDB_G0291406 (hypothetical protein)
- DDB_G0280705 (CHR group protein)
- kif10 (kinesin family member 10)
- DDB_G0283773 (hypothetical protein)
- kif12 (kinesin family member 12)
- ino80 (CHR group protein)
- kif11 (kinesin family member 11)
- kif8 (WD40 repeat-containing protein)
- kif3 (kinesin family member 3)
- DDB_G0267554 (hypothetical protein)
- DDB_G0293012 (CHR group protein)
- kif1 (kinesin family member 1)
- kif7 (kinesin family member 7)

Genes annotated directly: enables, IEA; IBA (29):
- arsA (arsenite transport subunit A)
- DDB_G0268066 (hypothetical protein)
- DDB_G0268334 (hypothetical protein)
- DDB_G0268758 (hypothetical protein)
- DDB_G0272777 (hypothetical protein)
- DDB_G0276445 (heat shock protein Hsp70 family protein)
- DDB_G0281521 (AAA ATPase domain-containing protein)
- DDB_G0282215 (AAA ATPase domain-containing protein)
- DDB_G0282241 (hypothetical protein)
- DDB_G0285709 (heat shock protein Hsp70 family protein)
- DDB_G0287165 (AAA ATPase domain-containing protein)
- DDB_G0288593 (hypothetical protein)
- DDB_G0289047 (AAA ATPase domain-containing protein)
- DDB_G0291314 (AAA ATPase domain-containing protein)
- DDB_G0292626 (hypothetical protein)
- DDB_G0292852 (AFG1-like ATPase)
- DDB_G0293674 (hypothetical protein)
- DDB_G0293678 (hypothetical protein)
- grp94 (heat shock protein Hsp90 family protein)
- hspB (heat shock cognate protein Hsc70-1)
- hspD (heat shock protein Hsp90 family protein)
- hspE-1 (heat shock cognate protein Hsc70-2)
- hspE-2 (heat shock cognate protein Hsc70-2)
- mdn1 (type A von Willebrand factor domain-containing protein)
- mhsp70 (hypothetical protein)
- nsfA (N-ethylmaleimide-sensitive fusion protein)
- nvl (AAA ATPase domain-containing protein)
- trap1 (heat shock protein Hsp90 family protein)
- vps4 (AAA ATPase domain-containing protein)

Genes annotated directly: enables, ISS; IEA (9):
ascc3, ddx1, ddx31, dhx15, mcm5, mcm6, repB, repD, upf1

Genes annotated directly: enables, IEA (190):
DDB_G0284249, abcA11, DDB_G0284849, cdcD, psmC1, abcG15, abcG18, DDB_G0276375, abcG12, DDB_G0275535, abcC1, DDB_G0273451, abcB3, ddx10, DDB_G0267924, cct3, abcA1, DDB_G0281527, DDB_G0273813, cct7, mcm3, atp9b, ddx51, cct6, rio1,
ddx24, DDB_G0286765, ionA, psmC3, DDB_G0293120, ddx17, DDB_G0284247, ku70, DDB_G0272758, tagA, orcD, abcG24, hspH, cct8, tcp1, abcG2, abcC14, DDB_G0279183, abcB4, abcC6, ctaA, abcA9, abcH1, DDB_G0286219, DDB_G0278063,
DDB_G0269590, abcH4, rvb1, DDB_G0284767, orcA, abcA6, vatA, abcA4, cct5, abcC2, mcm7, rfc1, abcC12, msh6, DDB_G0282959, DDB_G0271296, dhx8, DDB_G0278493, abcF3, ddx3, DDB_G0276169, abcG19, abcB1, abcG6, helA,
DDB_G0281401, mlh3, ddx55, DDB_G0275109, tifA, ddx49, abcG11, ddx20, patA, tagC, rcaA, abcG22, DDB_G0279111, abcH2, ddx6, smc4, abcG3, DDB_G0275871, abcC15, abcF2, rfc2, abcB7, abcF1, ddx52, patB,
DDB_G0284605, abcB6, abcA10, abcG21, DDB_G0267492, ddx56, abcG17-1, abcH3, abcG8, ddx27, abcC5, abcG9, rfc4, DDB_G0293388, abcB2, ddx41, cct4, helB1, abcG5, ddx47, abcC3, DDB_G0286891, psmC2, abcG20, DDB_G0289473,
DDB_G0284955, DDB_G0268504, abcG23, mlh1, abcG1, abcA5, DDB_G0275595, abcG17-2, ddx42, DDB_G0268156, abcE1, psmC4, cct2, abcD3, DDB_G0273573, dhx16, pif1, helC, abcA3, psmC6, abcC7, smc1, DDB_G0293212, DDB_G0273093, abcC10,
DDB_G0268430, abcB5, abcD1, DDB_G0272384, mcm4, DDB_G0276541, abcF4, rfc5, DDB_G0290641, DDB_G0269380, ddx5, abcD2, pms1, atp7a, smc3, DDB_G0268810, DDB_G0277307, psmC5, tagB, abcG7, abcC8, DDB_G0288725, abcG4, smc2, abcG10,
abcA8, abcA2, DDB_G0273235, abcC9, DDB_G0285797, rvb2, abcG14, tagD, abcG16, DDB_G0293672, ddx18, helB2, abcA7, DDB_G0273675, abcC13

Genes annotated directly: enables, ISS (29):
act4, act8, act11, act28, act5, act23, act18, act10, act27, act26, act2, act20, act1, act6, act21, act22, act12, act19, act9, act7, act16, act3, act24, act15, act13,
act17, act14, act29, act25

Genes annotated directly: enables, IEA; ISS (4):
- bcs1lA (mitochondrial ATPase)
- bcs1lB (mitochondrial ATPase)
- DDB_G0272158 (hypothetical protein)
- rad50 (DNA recombination/repair protein)

GO term: ATP hydrolysis activity
Catalysis of the reaction: ATP + H2O = ADP + H+ phosphate. ATP hydrolysis is used in some reactions as an energy source, for example to catalyze a reaction or drive transport against a concentration gradient.
Identifier: GO:0016887
Synonyms: adenosine 5'-triphosphatase activity; adenosine triphosphatase activity; adenosinetriphosphatase activity; ATP hydrolase activity; ATP phosphohydrolase activity
Parent terms: is a ribonucleoside triphosphate phosphatase activity; part of ATP-dependent activity
